Organism: Homo sapiens
Source: KEA3, PhosphoNetworks.rawKSI library
Content: substrates found on protein microarrays (PhosphoNetworks)

Substrates (118):
- NOL7 (nucleolar protein 7)
- ARHGAP20 (Rho GTPase activating protein 20)
- ZNF263 (zinc finger protein 263)
- MAP2K7 (mitogen-activated protein kinase kinase 7)
- FOXP4 (forkhead box P4)
- NCBP2 (nuclear cap binding protein subunit 2)
- WWP1 (WW domain containing E3 ubiquitin protein ligase 1)
- CEP43 (centrosomal protein 43)
- TERF2IP (TERF2 interacting protein)
- HIRIP3 (HIRA interacting protein 3)
- SRSF2 (serine and arginine rich splicing factor 2)
- TOX (thymocyte selection associated high mobility group box)
- GPBP1L1 (GC-rich promoter binding protein 1 like 1)
- OLIG1 (oligodendrocyte transcription factor 1)
- MAP4K5 (mitogen-activated protein kinase kinase kinase kinase 5)
- PMS2P3 (PMS1 homolog 2, mismatch repair system component pseudogene 3)
- RAB18 (RAB18, member RAS oncogene family)
- GTF3C3 (general transcription factor IIIC subunit 3)
- ARID3B (AT-rich interaction domain 3B)
- PRKD2 (protein kinase D2)
- PUM1 (pumilio RNA binding family member 1)
- VAMP3 (vesicle associated membrane protein 3)
- DNAJB2 (DnaJ heat shock protein family (Hsp40) member B2)
- TSC22D3 (TSC22 domain family member 3)
- MTA1 (metastasis associated 1)
- MDM4 (MDM4 regulator of p53)
- NRIP2 (nuclear receptor interacting protein 2)
- ZC3H7A (zinc finger CCCH-type containing 7A)
- CHGB (chromogranin B)
- OLIG3 (oligodendrocyte transcription factor 3)
- PINX1 (PIN2 (TERF1) interacting telomerase inhibitor 1)
- FAM193B (family with sequence similarity 193 member B)
- HES1 (hes family bHLH transcription factor 1)
- RBM46 (RNA binding motif protein 46)
- POLR2D (RNA polymerase II subunit D)
- ZYX (zyxin)
- SOX10 (SRY-box transcription factor 10)
- SHC3 (SHC adaptor protein 3)
- CNOT10 (CCR4-NOT transcription complex subunit 10)
- ZNF397 (zinc finger protein 397)
- MXD1 (MAX dimerization protein 1)
- STK16 (serine/threonine kinase 16)
- NUP107 (nucleoporin 107)
- CD99L2 (CD99 molecule like 2)
- ZHX1 (zinc fingers and homeoboxes 1)
- MAGEA2B (MAGE family member A2B)
- CHIC2 (cysteine rich hydrophobic domain 2)
- ZNF655 (zinc finger protein 655)
- RELL2 (RELT like 2)
- PDS5A (PDS5 cohesin associated factor A)
- PPP1R13L (protein phosphatase 1 regulatory subunit 13 like)
- ARMC6 (armadillo repeat containing 6)
- KLHL25 (kelch like family member 25)
- MAPK12 (mitogen-activated protein kinase 12)
- NFATC4 (nuclear factor of activated T cells 4)
- MYRF (myelin regulatory factor)
- TAF6 (TATA-box binding protein associated factor 6)
- LIG1 (DNA ligase 1)
- EIF2AK2 (eukaryotic translation initiation factor 2 alpha kinase 2)
- FBXO3 (F-box protein 3)
- ERCC6L (ERCC excision repair 6 like DNA helicase)
- ORC4 (origin recognition complex subunit 4)
- MAPK7 (mitogen-activated protein kinase 7)
- ZSCAN20 (zinc finger and SCAN domain containing 20)
- TRAT1 (T cell receptor associated transmembrane adaptor 1)
- ETV7 (ETS variant transcription factor 7)
- ABI2 (abl interactor 2)
- TTF2 (transcription termination factor 2)
- RBM17 (RNA binding motif protein 17)
- CTTN (cortactin)
- PHKG2 (phosphorylase kinase catalytic subunit gamma 2)
- PRNP (prion protein (Kanno blood group))
- CDK2AP1 (cyclin dependent kinase 2 associated protein 1)
- DSE (dermatan sulfate epimerase)
- PJA2 (praja ring finger ubiquitin ligase 2)
- CNOT6 (CCR4-NOT transcription complex subunit 6)
- UHMK1 (U2AF homology motif kinase 1)
- CAMKK1 (calcium/calmodulin dependent protein kinase kinase 1)
- ASPSCR1 (ASPSCR1 tether for SLC2A4, UBX domain containing)
- BCL3 (BCL3 transcription coactivator)
- CSNK1G2 (casein kinase 1 gamma 2)
- ETS1 (ETS proto-oncogene 1, transcription factor)
- SMARCAD1 (SNF2 related chromatin remodeling ATPase with DExD box 1)
- MBNL3 (muscleblind like splicing regulator 3)
- SSBP3 (single stranded DNA binding protein 3)
- POP7 (POP7 ribonuclease P/MRP subunit)
- ZDHHC11 (zDHHC palmitoyltransferase 11)
- COPS6 (COP9 signalosome subunit 6)
- RPS6KA2 (ribosomal protein S6 kinase A2)
- FOXN3 (forkhead box N3)
- MT-CO1 (mitochondrially encoded cytochrome c oxidase I)
- NCAPG (non-SMC condensin I complex subunit G)
- EIF4B (eukaryotic translation initiation factor 4B)
- MLX (MAX dimerization protein MLX)
- CSRP3 (cysteine and glycine rich protein 3)
- GADD45A (growth arrest and DNA damage inducible alpha)
- NUDC (nuclear distribution C, dynein complex regulator)
- MAGEA12 (MAGE family member A12)
- DHX29 (DExH-box helicase 29)
- SSBP4 (single stranded DNA binding protein 4)
- ZNF496 (zinc finger protein 496)
- SMYD5 (SMYD family member 5)
- ZCCHC8 (zinc finger CCHC-type containing 8)
- MAGEB6 (MAGE family member B6)
- WDR45B (WD repeat domain 45B)
- MAGEA9 (MAGE family member A9)
- ZNF410 (zinc finger protein 410)
- SMAD4 (SMAD family member 4)
- FGR (FGR proto-oncogene, Src family tyrosine kinase)
- AFF4 (ALF transcription elongation factor 4)
- RAD51 (RAD51 recombinase)
- NIPBL (NIPBL cohesin loading factor)
- KLHDC4 (kelch domain containing 4)
- NOC2L (NOC2 like nucleolar associated transcriptional repressor)
- OTUD7B (OTU deubiquitinase 7B)
- ANKRD1 (ankyrin repeat domain 1)
- SSX4 (SSX family member 4)
- CRY1 (cryptochrome circadian regulator 1)

Kinase: MAP3K13 (mitogen-activated protein kinase kinase kinase 13)
